nuclear size abnormal
Caenorhabditis elegans, WormBase phenotype annotations

One or more cellular nuclei exhibit an abnormal size, compared to controls.

Identifier: WBPhenotype:0002607
Synonyms: nuclear size phenotype; nuclear size variant
Parent terms: is a nuclear appearance variant
Child terms with annotated genes: nuclei enlarged (100); nuclei small (176)

Genes whose perturbation gives this phenotype (1):
- icp-1 (Inner centromere protein ARK-binding domain-containing protein): (RNAi) WBPaper00004389

Further genes annotated to more specific terms (271):
act-4, act-5, air-1, ani-2, arf-5, atln-1, atp-2, atx-2, B0041.9, B0250.19, B0412.6, B0412.7, bcl-7, bud-31, byn-1, C03H5.10, C16A3.11, cap-1, cars-1, ccf-1, ccm-3, cct-1, cct-4, cct-5, cdk-1,
cgh-1, chs-1, cki-1, cmd-1, copa-1, copb-1, copb-2, cox-5B, csn-6, ctps-1, cul-4, cyb-3, cyk-3, cyk-4, dars-1, ddb-1, dhc-1, dlc-1, ect-2, eef-1A.1, eftu-2, egg-3, egl-45, ego-1, eif-2Bdelta,
eif-2beta, eif-2gamma, eif-3.C, eif-3.I, epi-1, erfa-1, etr-1, exoc-8, exos-9, F01G10.9, F21D5.7, F26E4.14, F28C6.11, F28D1.13, F29C6.1, F45G2.8, F49C12.12, F54E7.11, F58B6.11, F59C6.12, fasn-1, fib-1, gars-1, gbf-1, gck-1,
gld-1, H06I04.8, H06I04.9, his-47, his-57, his-61, his-65, his-68, hsp-4, ifet-1, iff-1, ima-3, imb-3, ints-4, inx-14, inx-8, inx-9, K11H12.12, K11H12.13, kin-19, lam-1, lars-1, let-502, let-60, let-805,
lin-41, lin-65, lmn-1, lpd-7, lpin-1, lsm-5, mcm-6, mdt-15, mdt-19, mek-2, met-2, mog-5, mog-7, mpk-1, mrg-1, mrpl-47, mrps-10, mup-4, ndub-10, ned-8, nhr-23, nmt-1, nmy-2, noca-1, npp-10,
npp-19, npp-22, npp-7, nspb-1, nspb-2, nspb-3, nspb-4, nspb-5, nud-1, orai-1, ostb-1, paa-1, pab-1, pas-6, pbs-2, pbs-3, pbs-5, pcf-11, pcn-1, perm-3, pes-8, plc-1, plrg-1, pod-1, prp-4,
prp-8, puf-11, puf-3, puf-5, puf-6, puf-7, pygo-1, R151.11, R151.12, R151.13, rab-1, ran-1, ran-2, ran-3, rars-1, rbx-1, rho-1, rike-1, riok-1, rmd-1, rnp-4, rnr-1, rnr-2, rpl-10a, rpl-11.1,
rpl-12, rpl-13, rpl-14, rpl-15, rpl-17, rpl-18, rpl-23, rpl-26, rpl-30, rpl-31, rpl-35, rpl-36A, rpl-39, rpl-4, rpl-6, rpl-7, rpl-8, rpl-9, rplp-0, rpn-1, rpn-2, rpn-3, rpn-6.1, rpn-7, rps-10,
rps-11, rps-12, rps-13, rps-15, rps-16, rps-17, rps-19, rps-2, rps-20, rps-21, rps-23, rps-26, rps-27A, rps-28, rps-29, rps-3, rps-3A, rps-5, rps-7, rps-8, rps-9, rpsa-1, rpt-1, rpt-4, rpt-5,
rrsr-1, rsr-2, sec-12, sec-16A.1, sftb-1, skp-1, smgl-1, sna-3, snap-1, snap-29, snfc-5, snr-1, snr-2, snr-4, snr-5, snr-6, snr-7, spcs-3, srpa-68, sup-40, syf-3, syx-4, T01C3.11, T05G5.17, tads-1,
tag-307, tba-1, tbg-1, teg-4, timm-23, trcs-2, ttr-14, ubq-1, ubq-2, ucr-1, vha-1, vha-10, vha-11, vha-2, vha-9, vps-4, wee-1.3, Y48G8AL.7, Y54F10AR.1, Y57E12AL.6, ZC434.4
